Organism: Mus musculus
Source: Mouse Genome Informatics, Mammalian Phenotype annotations of single-gene genotypes

Genes whose perturbation gives this phenotype (2):
- Nf1 (neurofibromin 1): Nf1<Mhdadsk9>/Nf1<+> PMID:30571760
- Ccdc159 (coiled-coil domain containing 159): Ccdc159<em1Yingz>/Ccdc159<em1Yingz> PMID:38236177

Phenotype: increased round spermatid number
elevated numbers of round spermatids
Identifier: MP:0014635
Synonyms: elevated early spermatid numbers
Parent terms: is a abnormal round spermatid morphology; is a increased spermatid number
